positive regulation of intracellular protein transport (GO:0090316)
Homo sapiens, miEAA, GO Annotations indirect mature

microRNAs (178):
hsa-miR-615-3p, hsa-miR-320a-3p, hsa-miR-3667-3p, hsa-miR-627-3p, hsa-miR-5011-5p, hsa-miR-5708, hsa-miR-203a-3p, hsa-miR-19b-2-5p, hsa-miR-26b-5p, hsa-miR-3125, hsa-miR-30d-5p, hsa-miR-8060, hsa-miR-3133, hsa-let-7b-5p, hsa-miR-1-3p, hsa-miR-153-5p, hsa-miR-1297, hsa-miR-215-3p, hsa-miR-5696, hsa-miR-6814-5p, hsa-miR-186-5p, hsa-miR-129-5p, hsa-miR-329-3p, hsa-miR-369-3p, hsa-miR-342-5p,
hsa-miR-579-3p, hsa-miR-30e-3p, hsa-miR-30a-3p, hsa-miR-7844-5p, hsa-miR-330-5p, hsa-miR-5692b, hsa-miR-944, hsa-miR-6859-5p, hsa-miR-1271-5p, hsa-miR-3187-5p, hsa-miR-670-3p, hsa-miR-4698, hsa-miR-181b-5p, hsa-miR-6070, hsa-miR-215-5p, hsa-miR-205-3p, hsa-miR-30a-5p, hsa-miR-378a-5p, hsa-miR-7-1-3p, hsa-miR-6516-3p, hsa-miR-4715-3p, hsa-miR-4789-5p, hsa-let-7e-5p, hsa-miR-125a-5p, hsa-miR-4328,
hsa-miR-5697, hsa-miR-190a-3p, hsa-miR-4659a-3p, hsa-miR-30c-5p, hsa-miR-2052, hsa-miR-6500-3p, hsa-miR-10a-5p, hsa-miR-206, hsa-miR-711, hsa-miR-218-5p, hsa-miR-6860, hsa-miR-4495, hsa-miR-222-3p, hsa-miR-196a-5p, hsa-miR-335-5p, hsa-miR-4536-5p, hsa-miR-603, hsa-miR-4314, hsa-miR-5584-5p, hsa-miR-626, hsa-miR-612, hsa-miR-3916, hsa-miR-490-3p, hsa-miR-6883-3p, hsa-miR-5007-3p,
hsa-miR-224-5p, hsa-miR-6740-3p, hsa-miR-30b-5p, hsa-miR-192-5p, hsa-miR-7-2-3p, hsa-miR-498-5p, hsa-miR-4652-3p, hsa-miR-3941, hsa-miR-326, hsa-miR-193b-3p, hsa-miR-6721-5p, hsa-miR-484, hsa-miR-155-3p, hsa-miR-19a-5p, hsa-miR-2861, hsa-miR-155-5p, hsa-miR-370-5p, hsa-miR-4642, hsa-miR-6885-3p, hsa-miR-4714-5p, hsa-miR-425-5p, hsa-miR-3663-3p, hsa-miR-26b-3p, hsa-miR-502-5p, hsa-miR-375-3p,
hsa-miR-302c-5p, hsa-miR-4307, hsa-miR-374a-5p, hsa-miR-505-3p, hsa-miR-1238-3p, hsa-miR-362-3p, hsa-miR-188-5p, hsa-miR-34a-5p, hsa-miR-4465, hsa-miR-4776-3p, hsa-miR-6876-3p, hsa-miR-6088, hsa-miR-2355-5p, hsa-miR-374b-5p, hsa-miR-29a-3p, hsa-miR-1305, hsa-miR-378g, hsa-miR-4778-3p, hsa-miR-1251-3p, hsa-miR-21-5p, hsa-miR-1285-3p, hsa-miR-5585-3p, hsa-miR-8081, hsa-miR-27b-5p, hsa-miR-664b-3p,
hsa-miR-142-3p, hsa-miR-2053, hsa-miR-5683, hsa-miR-143-3p, hsa-miR-3685, hsa-miR-92a-3p, hsa-miR-4770, hsa-miR-3664-5p, hsa-miR-19b-1-5p, hsa-miR-33a-5p, hsa-miR-3658, hsa-miR-182-5p, hsa-miR-3182, hsa-miR-664a-3p, hsa-miR-5692c, hsa-miR-4760-3p, hsa-miR-7154-5p, hsa-miR-4659b-3p, hsa-miR-8055, hsa-miR-1277-5p, hsa-miR-3148, hsa-miR-6124, hsa-miR-4486, hsa-miR-30d-3p, hsa-miR-5189-5p,
hsa-miR-548c-3p, hsa-miR-4670-3p, hsa-miR-6734-3p, hsa-miR-96-5p, hsa-miR-103a-2-5p, hsa-miR-514a-5p, hsa-miR-335-3p, hsa-miR-1278, hsa-miR-5680, hsa-miR-1180-3p, hsa-miR-200c-3p, hsa-miR-668-3p, hsa-miR-4789-3p, hsa-miR-586, hsa-miR-9-5p, hsa-miR-3622b-5p, hsa-miR-410-3p, hsa-miR-4668-5p, hsa-miR-26a-5p, hsa-miR-124-3p, hsa-miR-1206, hsa-miR-30e-5p, hsa-miR-1228-3p, hsa-miR-6853-3p, hsa-miR-3064-3p,
hsa-miR-8485, hsa-miR-4762-5p, hsa-miR-33a-3p
